Organism: Mus musculus
Source: MSigDB 2026.2.Mm, Mammalian Phenotype Ontology

Members (5):
Frmd3, Bhlha15, Skil, Gja1, Slc30a2

Gene set: MP_ABNORMAL_MAMMARY_GLAND_LUMINAL_EPITHELIUM_MORPHOLOGY
any structural anomaly of the inner cell layer of the mammary epithelium bilayer that lines the luminal surface of mammary gland ducts and alveoli; luminal cells have only limited contact with the underlying basement membrane and surrounding connective tissue; they are secretory epithelial cells characterized by the expression of the receptors for systemic hormones, i.e. estrogens, progesterone and prolactin
Exact source: MP:0013781
